# Recurrent shingles

Organism: Homo sapiens
Source: Human Phenotype Ontology gene annotations

Repeated episodes of a localized, painful cutaneous eruption related to reactivation of varicella zoster virus (VZV) and characterized by a characteristic rash in one or two adjacent dermatomes.

Genes with this phenotype in their diseases (5):
- POLD1 (DNA polymerase delta 1, catalytic subunit): immunodeficiency 120 (OMIM:620836, 1/2)
- IGHG2 (immunoglobulin heavy constant gamma 2 (G2m marker)): Recurrent infections associated with rare immunoglobulin isotypes deficiency (ORPHA:183675, very rare)
- TAPBP (TAP binding protein): MHC CLASS I DEFICIENCY 3 (OMIM:620814, 1/1)
- IGKC (immunoglobulin kappa constant): Recurrent infections associated with rare immunoglobulin isotypes deficiency (ORPHA:183675, very rare)
- UNC119 (unc-119 lipid binding chaperone): idiopathic CD4 lymphocytopenia (OMIM:615518, 1/3)

Identifier: HP:0032275
Parent terms: is a Recurrent herpes
